Organism: Mus musculus
Source: Alliance of Genome Resources curated wild-type expression
Aspect: anatomical structure

Genes expressed here (1):
- Isl1 (ISL1 transcription factor, LIM/homeodomain): (TS23, knock-in reporter) PMID:23906961

Structure: cardiac ganglion
Identifier: EMAPA:36644
Parent terms: is a parasympathetic ganglion
